Compounds and their targets, Probes & Drugs
Organism: Homo sapiens

compound 1 [Lolli et al., 2019]: AKR1C3 (inhibitor; biochemical pActivity 6.52)
UNMCK90: AKR1C3 (inhibitor; biochemical pActivity 7.29); AKR1C4 (biochemical pActivity 4.37); AKR1C2 (biochemical pActivity 4.21)
PHT-7.3: AKT1 (biochemical pActivity 4.18); CNKSR1 (biochemical pActivity 7.58)
CaMKII-IN-1: AKT1 (biochemical pActivity 4.52); MYLK (biochemical pActivity 4.44); MAPK14 (biochemical pActivity 4.96)
PD019544: AKT1 (biochemical pActivity 4.57); CYTH3 (biochemical pActivity 4.45); PDPK1 (biochemical pActivity 4.09)
PD181935: AKT1 (biochemical pActivity 4.62)
RL2578: AKT1 (biochemical pActivity 5.04; cellular pActivity 5.38); AKT2 (cellular pActivity 5.08); AKT3 (cellular pActivity 4.75)
SULFAETHIDOLE: AKT1 (biochemical pActivity 5.11); FBA (biochemical pActivity 4.8)
PX-316: AKT1 (biochemical pActivity 5.3); GAB1 (biochemical pActivity 5.55)
RL2841: AKT1 (biochemical pActivity 5.38); AKT3 (biochemical pActivity 5.06); AKT2 (biochemical pActivity 5.23)
BAY-940: AKT1 (biochemical pActivity 5.43; cellular pActivity 5.22); AKT2 (biochemical pActivity 5.42; cellular pActivity 5.23)
AKT-IN-1: AKT1 (biochemical pActivity 5.98)
PD119835: AKT1 (biochemical pActivity 6.15); AKT2 (biochemical pActivity 6.8)
PHOSPHATIDYLINOSITOL-TRISPHOSPHATE: AKT1 (biochemical pActivity 6.3)
Sulfathiadiazole: AKT1 (biochemical pActivity 6.35; cellular pActivity 4.65); EDNRA (cellular pActivity 4.24)
KALAFUNGIN: AKT1 (biochemical pActivity 6.5)
PD005461: AKT1 (biochemical pActivity 6.72)
PD005051: AKT1 (biochemical pActivity 6.82)
(R)-AZD5363: AKT1 (biochemical pActivity 7.03)
PD005050: AKT1 (biochemical pActivity 7.38)
PD164176: AKT1 (biochemical pActivity 7.66)
PD004320: AKT1 (biochemical pActivity 8.3)
PD088709: AKT1 (biochemical pActivity 8.46); PRKACA (biochemical pActivity 7.32)
PD119839: AKT1 (biochemical pActivity 8.4; cellular pActivity 8.35); AKT2 (biochemical pActivity 8.0; cellular pActivity 7.7)
PD088627: AKT1 (biochemical pActivity 8.82); PRKACA (biochemical pActivity 7.74)
VEVORISERTIB: AKT1 (biochemical pActivity 9.26); AKT2 (biochemical pActivity 9.09); AKT3 (biochemical pActivity 8.89)
PD088648: AKT1 (biochemical pActivity 9.47); PRKACA (biochemical pActivity 7.82)
PD080945: AKT1 (cellular pActivity 6.96); AKT2 (cellular pActivity 7.46); AKT3 (cellular pActivity 6.41)
PD216448: AKT1 (cellular pActivity 7.55)
PD139111: AKT1 (covalent)
PD139113: AKT1 (covalent)
PD139116: AKT1 (covalent)
PD139119: AKT1 (covalent)
PD139123: AKT1 (covalent)
PD139125: AKT1 (covalent)
PD139284: AKT1 (covalent; biochemical pActivity 4.3)
PD139118: AKT1 (covalent; biochemical pActivity 4.61)
PD139112: AKT1 (covalent; biochemical pActivity 4.79)
PD139279: AKT1 (covalent; biochemical pActivity 4.86)
PD139287: AKT1 (covalent; biochemical pActivity 4.91); NAT (inhibitor; covalent)
